Kinase: STK10 (serine/threonine kinase 10)
Species: Homo sapiens
Database: KEA3, mentha library
Content: binding partners from mentha

Interacting proteins (8):
- KIFC1 (kinesin family member C1)
- NXF1 (nuclear RNA export factor 1)
- STK10 (serine/threonine kinase 10)
- ENO1 (enolase 1)
- LAMP1 (lysosome associated membrane protein 1)
- CD81 (CD81 molecule)
- MOV10 (Mov10 RNA helicase)
- SHMT2 (serine hydroxymethyltransferase 2)
